piecemeal microautophagy of the nucleus
Drosophila melanogaster, Gene Ontology annotations

Degradation of a cell nucleus by microautophagy.

Identifier: GO:0034727
Synonyms: PMN
Parent terms: is a microautophagy; is a nucleophagy
Aspect: biological process
Evidence codes: IBA biological aspect of ancestor

Genes annotated directly: involved in, IBA (11):
Aduk Atg1 Atg12 Atg13 Atg17 Atg2 Atg4a Atg4b Atg5 Atg7 Atg9
